Compound: CORTISONE ACETATE
Species: Homo sapiens
Database: Probes & Drugs

Targets (10):
- ANXA1 (annexin A1): inducer
- AR (androgen receptor): biochemical pActivity 5.55
- BLM (BLM RecQ like helicase): biochemical pActivity 4.2
- CHRM1 (cholinergic receptor muscarinic 1): biochemical pActivity 4.8
- ESRRA (estrogen related receptor alpha): modulator
- ESRRB (estrogen related receptor beta): modulator
- ESRRG (estrogen related receptor gamma): modulator
- FNTA (farnesyltransferase, CAAX box, subunit alpha): biochemical pActivity 4.85
- FNTB (farnesyltransferase, CAAX box, subunit beta): biochemical pActivity 4.85
- NR3C1 (nuclear receptor subfamily 3 group C member 1): agonist; cellular pActivity 5.58; drug target
